Gene list: GOBP_RRNA_MODIFICATION
Species: Homo sapiens
Database: MSigDB 2026.2.Hs, GO biological process
Description: rRNA modification
Exact source: GO:0000154

Members (37):
EMG1, RPUSD1, DIMT1, NSUN4, DKC1, GAR1, TRMT112, METTL5, RPUSD3, SNU13, FDXACB1, TFB2M, NOP56, NAF1, TFB1M, RPUSD2, RPUSD4, NAT10, NOP58, SPOUT1, NSUN5, TSR3, METTL25B, MRM1, MRM3,
BUD23, FBL, MRM2, METTL15, ZCCHC4, FBLL1, NSUN6, METTL15P1, NHP2, NOP10, FTSJ3, NOP2
